Organism: Rattus norvegicus
Source: Rat Genome Database, Mammalian Phenotype annotations

Genes whose perturbation gives this phenotype (1):
- Atrn (attractin): PMID:11209055

Phenotype: darkened coat color
amount and distribution of yellow pigment (phaeomelanin) relative to black or brown pigment (eumelanin) is decreased when compared to wild-type agouti
Identifier: MP:0005409
Synonyms: darkened coat colour
Parent terms: is a abnormal agouti pigmentation
